# Pulmonary hypoplasia familial primary

Organism: Homo sapiens
Source: Enrichr library Rare Diseases AutoRIF ARCHS4 Predictions
Set type: genes associated with a disease
Resource: https://amp.pharm.mssm.edu/geneshot/

Genes (200):
ABCC1, ACIN1, ACTN4, AGPAT3, AKT1, ANAPC2, ANKRD52, ANXA11, AP5B1, APH1A, ARAP1, ARHGEF11, ARHGEF18, ARHGEF2, ATXN7L3, BAG6, BCL3, BCL9L, CABIN1, CAPN1, CAPNS1, CDC42BPB, CEBPB, CENPB, CHMP4B,
CHPF2, CIC, CLASRP, CLCN7, CLPTM1, CMTR1, CSNK1G2, CTDSP1, CUEDC1, DCAF15, DENND4B, DENND5A, DNAH1, DNM2, ECE1, EFHD2, EHBP1L1, ELF4, ELL, EML3, ERF, FAM120A, FBRS, FLII, FLNA,
FOSL2, FURIN, GAA, GAK, GNAI2, GNB2, GRINA, GRN, H6PD, HDAC7, HELZ2, IGF2R, INF2, INPPL1, INTS1, ISY1-RAB43, KDM2A, KDM5C, KHNYN, KLF13, KLF16, LAMP1, LASP1, LENG8, LRCH4,
LRP10, MAN2B1, MAN2C1, MAP3K3, MAP7D1, MAPKAPK2, MARK2, MED15, MED25, MGAT1, MGAT4B, MGRN1, MINK1, MLLT6, MOGS, MPRIP, MVP, MYH9, MYO9B, NADK, NBEAL2, NCOR2, NDST1, NFE2L1, NOP9,
NUCB1, OGFR, PACS1, PACSIN2, PARP10, PBX2, PCNX3, PHC2, PHRF1, PITPNM1, PKD1P1, PKN1, PLEKHM2, PLXNB2, PLXND1, PNPLA6, PPARD, PPP1R12C, PPP1R18, PPP1R9B, PPP6R1, PRKACA, PRKCD, PRR12, PRRC2A,
PTPN23, PXN, RAB35, RAB5C, RALGDS, RAPGEF1, RARA, REXO1, RP11-958N24.1, RPS6KA4, RXRA, SBF1, SBNO2, SCAF1, SDF4, SEC16A, SEC61A1, SEPTIN9, SH3BP5L, SIN3B, SIRPA, SLC12A4, SLC12A7, SLC38A10, SLC4A2,
SMG5, SNRNP70, SPSB1, SRRM2, STAT6, STK40, STRN4, SUN2, SUPT6H, SYMPK, SZRD1, TAOK2, TBC1D2B, TBC1D9B, TCIRG1, TFE3, TGFB1, TGOLN2, TLE5, TLN1, TMBIM1, TMEM127, TMEM259, TMEM63B, TNFRSF1A,
TNIP1, TPCN1, TRAPPC10, TRAPPC14, TRIM25, TRIM8, TYK2, UNC93B1, UPF1, USF2, USP19, VASP, WDR1, WDR81, WDTC1, XAB2, ZC3H7B, ZDHHC5, ZMIZ2, ZNF316, ZNF592, ZNF710, ZNF865, ZSWIM8, ZYX
